Structure: dorsal pharyngeal muscle anlage
Species: Drosophila melanogaster
Database: Alliance of Genome Resources curated wild-type expression
Description: A(n) anlage that develops into some dorsal pharyngeal muscle primordium.
Identifier: FBbt:00007048
Parent terms: is a developing embryonic structure; is a anlage; part of head mesoderm

Genes expressed here (1):
- kirre (kin of irre): (embryonic stage 11, RNA in situ) PMID:10943839
